Organism: Arabidopsis thaliana
Source: Plant Cistrome DAP-seq (O'Malley et al. 2016) (part 2 of 3)
Assay: DAP-seq on native, methylated leaf genomic DNA
Peaks: 27249
Target rule: peak summit from 1,000 bp upstream to 200 bp downstream of the gene start

Genes with a peak near their start, continued:
AT3G28680, NIMIN1, AT5G05450, MCM9, XTH30, AT4G13330, AT2G04700, MIR834, SPL10, AT2G18969, AT4G24644, AT1G30090, PDE329, AT3G59300, G6PD5, AT2G03490, AT1G71528, AT1G13190, PSBTN, AT2G30720, BIO2, AT5G48270, AT2G10537, AT5G60260, AT3G60290,
AT5G45780, AGL44, AT5G28885, AT3G33528, AT3G54070, PGL5, 3BETAHSD/D1, CSY2, AT3G04184, UBC27, AT2G25970, AT4G02220, AT1G60670, NAP5, AT3G27090, XGD1, AT5G45428, AT5G27220, AT5G25950, AT3G16895, AT5G24390, AKR4C8, AT1G44810, LAX1, AT5G50420,
AT3G55252, AT4G16695, PROPEP4, AT3G11600, PRA1.E, TET6, AT4G22390, AT2G44770, UGT71C5, NET4A, GAUT2, AT1G58120, AT5G64030, AT3G45690, AT4G16090, HESO1, TNO1, AT5G06740, CSD1, AT3G23145, AT5G24890, VGD1, AT3G23950, AT5G14920, AT1G28150,
AT3G62550, AT1G56220, NAC088, CRCK3, KAI2, AT4G16442, AT2G05510, GRP3S, AT3G12830, AT5G47160, ATTRX4, AT2G43850, NIA2, LCR55, HHP5, AT1G44835, AT5G40470, UMAMIT29, AT5G05200, MEE25, RALFL15, CYP82G1, AT1G14390, CIA2, AT4G33930,
AT5G18490, AT3G62260, AT5G39240, AT1G61060, AT1G04570, AT1G47730, MT2A, AT1G26790, FRO2, UPS2, AT5G44495, AT5G19130, AT3G20015, AT2G37990, LTI30, AT2G42640, FAB1D, AT1G75180, AT2G11462, NHD1, AT5G36130, AT1G50050, AT2G19780, AT3G55870, AT1G20910,
AT3G24506, AT5G22860, AT2G40630, MIR857, AT1G52750, AT5G38100, LCR44, AT1G48195, AT5G57330, AT3G23060, AT3G01360, AT3G28040, AT2G15670, AT2G36290, IAMT1, PDAT, AT2G40620, AT1G55615, AT3G57072, ABCG16, AT3G21770, AT3G48640, AT3G19400, SLK1, CYP78A9,
MINE1, AT1G77780, AT2G32470, AT5G46873, AT2G39300, AT3G24120, AT1G11950, AT2G38152, AT5G37910, AT1G02550, GGPS1, DTX1, AT5G55890, AT1G67690, AT2G23321, AT5G62330, AT4G05260, LecRK-I.9, AT4G13690, AT1G26800, PGPS2, MEE62, AT5G37560, AT2G21930, YUC11,
AT3G05830, AT4G30990, CRF6, NGA2, MOS14, AT2G24550, WRKY34, AT1G63206, AT5G53905, JAL34, AT2G30620, AT2G47870, BGLU8, RALFL29, AT1G63522, AT1G31540, AT1G60420, AT3G61500, AT4G04690, AT4G35120, ELF5, LBD26, EB1a, MTA, NUDX14,
AT5G26673, PFK3, BGLU27, AT2G04046, AT1G23440, AT3G42390, MEF18, MYB1, AT3G18952, NRT2.6, AT2G38730, ACA8, AT2G31432, AT2G04515, MIR157a, AT5G15190, AT5G42370, EM1, AT5G42325, AT5G01250, VIM1, LOG8, AT5G41110, AT2G04680, AT3G26511,
AT2G20390, PEX12, SCRL6, GMI1, AT5G06370, AT3G59430, AT1G19450, AT1G80440, AT5G28642, TRX3, EBS, ATSYTF, AT5G28288, HRS1, AT5G42330, EDA5, AT2G37230, AT1G70990, AT1G67360, AT3G50140, AT5G65580, DD18, AT1G61095, PRH75, AT3G56330,
AT5G66090, ATG2, VIP2, RTFL8, AT3G62940, SK1, DFC, AT4G11020, AT4G11560, LOX3, CRK26, AT4G29930, AT4G00880, AT5G25630, AT1G53250, SWI1, AT5G17340, MLP31, EPR1, AT2G16270, AT3G24535, AT3G20557, CYCD3;2, AT5G66840, BGL2,
AT4G15700, AT4G20040, AT3G60961, AT1G69100, TTL1, PRMT11, AT1G12730, AT4G15770, GAD2, RHA2A, AT5G49420, AT1G63740, ARABIDILLO-1, HB22, AT1G67510, AT1G05150, AT5G18970, AT1G12938, FIP1, AT1G24140, AT1G08032, AT4G40065, AT3G27240, EIF4A1, AT1G60320,
PR4, AT1G34046, DDL, AT3G15115, AT1G10657, NAS4, AT2G18070, AT3G50123, AT3G43833, RALFL28, AT3G18580, AT4G01575, CRT1, AT5G38600, AGL54, AT2G30020, AT1G17410, AT1G65810, AT4G01030, AT1G78230, AT1G51810, AT4G39404, AT5G10950, GLIP5, AT5G05090,
DOG1, PYRB, AT2G01990, AT1G33260, GLR2.3, MAPR4, PEX10, AT1G43666, GASA6, AT1G03920, AT2G25730, AT5G46550, AT3G47020, AT5G35430, RPN5B, AT3G43940, AT1G63380, AT5G44390, COL9, AT4G09150, AT5G40275, MEE9, AT5G15320, AT2G19000, AT3G11580,
FRA8, BLH5, EMB1968, AT1G16270, AT3G44620, HIS1-3, AT3G17265, AT1G18735, FRS1, AT2G37435, AT5G16460, CBF4, MYB19, AT1G48180, AT1G63810, AT1G36925, AT5G47435, NLP7, AT5G39730, AT5G53140, AT4G19360, CHR38, AT1G48210, AT3G07660, AT5G64550,
AT3G11150, AT2G36110, SBT4.13, VPS46.1, AT1G04470, USPL1, AT1G72820, AT2G26470, GC1, AT1G06340, AT3G57620, GSA2, ELF4-L2, EIN3, CYP71B6, MYB73, AT2G38150, AT5G18510, NAC028, AT5G36300, ADF5, AT4G11985, AT1G65690, IMB1, PGRL1B,
AT1G02610, AT4G19180, AT3G13061, AT4G11570, ADT4, AT1G11090, DAW1, GUS2, AT5G26270, IAA5, TSD2, AT3G42780, FBA5, BAG2, KCS8, AT5G36900, AT5G44540, UGT88A1, NF-YC13, CYP71B4, AT2G29220, AT3G44280, AT2G21187, KAN3, AT3G16370,
ERF13, AT1G62070, AT1G19990, AT2G16980, AT5G41380, ADL6, SHI, AT2G23100, AT2G02750, CYCP4;2, UNE16, AAP7, CEL3, GATA11, CAX2, AT2G37030, AT2G24834, AT3G54060, AT3G12840, AT1G23160, AT5G60615, OTLD1, ERD10, AT3G51290, AT3G62710,
AT1G07100, PrfB3, AT4G26485, POL, BZIP28, AT1G73655, AT1G17200, AT4G10500, LARP6a, AT1G75860, CYP88A3, IREG3, AT1G23710, AT1G61600, SYP71, WRKY71, NRPD1B, SYCO ARATH, DRIP2, PATL2, AFB4, AT2G36500, AT1G68185, AT3G05440, AT2G24592,
CYP86A7, PTAC7, ATL6, AT4G17210, AT3G54190, ATG13, TPK4, AT2G35612, AT4G31248, SVR7, AT3G22490, AT1G04430, AT3G43710, AT3G26080, NPQ6, MIR850, AT2G33300, AT1G49580, AT2G14247, TPX1, AT5G03360, AT2G41840, AT4G10550, BGAL15, PnsL1,
AT5G61710, EDA25, AT3G24517, AT1G75300, AT5G52010, TKI1, AT3G03920, AT3G22540, AT4G04972, TUB1, GGPS4, AT3G11060, TPR12, MEE14, AT3G62336, RLP9, AT4G27360, PEN1, AGL82, AT5G55060, GATL7, AT1G17147, AT1G80280, AT1G53635, HB18,
AT1G55270, AT4G05460, AT1G44080, RST1, APC1, VEL2, AT5G46970, AT2G39865, AT2G37530, AT2G37478, CIPK21, CYP89A9, CSLB03, CAF1, AT4G29440, AT5G49280, AT1G79010, AT1G23205, AT5G41540, AT5G25410, AT1G31270, AT4G22870, AT1G24575, Tic20-II, AT3G11402,
AT5G09630, AT1G67025, TOE3, AT4G10160, PAT2, AT1G69900, AT2G43780, AT5G63270, DAD1, LAG13, AT4G27130, IDD16, AT5G18450, AT1G61670, AT1G55220, AT5G51930, AT5G60580, AT5G15000, AT1G03230, CYP89A2, ICS2, AT5G03250, AT5G09995, AT4G03565, AT1G75580,
AT3G57030, AT3G06000, PUM8, AT2G36090, AT4G28780, LSM3B, AT2G46572, NHL25, AT1G77100, AT4G24130, AT1G07450, MGP2, PLP3b, LCR26, AT2G26270, LOH2, AT3G59370, AT2G38180, AT3G15630, AT4G17486, CHR1, AT3G02630, INT2, VIM5, CIPK25,
AT3G62510, AT3G20930, AT1G05370, TTN8, AT1G26762, SMP2, MMZ3, AT5G44345, KASI, AT4G00600, SAE2, MYB98, AT1G54575, AT5G10455, AT5G24260, AT2G17170, PR1, AT2G05500, RKD3, NAGS2, AT1G18830, G4, AT4G00467, UGT80B1, AT5G45180,
BGLU6, AT5G28491, AT2G47120, AT5G62370, AT5G38960, AT5G59350, MYC3, AT1G76270, MIR865, AGL19, AT5G11220, MYB305, AT4G11580, AT3G05937, AT2G38370, AT1G31940, AT5G01230, AT4G36860, CYP707A1, SDR4, AT1G34580, YUC4, AT4G13266, AT2G12646, AT1G65920,
AT3G08520, AT1G19840, AT4G16140, emb1644, BTS, ALE2, EXLA3, UMAMIT10, FP6, BET9, AT2G20142, AT1G44094, emb1688, AT5G25210, AGL18, NAMT1, KUP11, AT1G04360, SS2, GH9B6, AT5G53700, AT4G17100, C2, AT2G29970, AT2G37890,
AT4G02750, AT1G27540, PEI1, AT1G24160, AT2G27950, RK3, FRK1, AT5G06120, AT3G04650, AT3G50020, CYP76C2, AT1G01660, BZIP49, AT1G66020, HSFA6B, AT2G15440, KNAT5, AT5G25625, AT2G48060, AT2G44030, SQE2, AT4G37190, AT1G51350, AT2G01560, AT1G44020,
MAP65-7, AT3G18020, MFP1, AT3G26860, WRKY31, AT1G29070, AT1G32520, AT2G36430, AT5G08390, CSD2, AT5G42785, AT5G18420, c-NAD-MDH2, AT4G15970, GLX2-1, AT5G04170, AT1G15640, NF-YC11, AT3G46600, AT1G47786, LRL3, GSTU11, AT4G09850, AT5G44500, AT4G12432,
CM3, AT1G06090, AT1G45229, AT2G23040, AT1G27030, AT1G60240, AT3G60680, AT5G16810, AT5G35690, AT3G53075, AT2G19730, AT2G44390, AT1G12000, NADK3, AT1G33170, AT4G02110, AT1G61795, AT1G26920, WRKY74, AT4G03380, AT4G13550, AT5G55460, LON3, SAR1B, EMB2773,
AT4G32285, AT3G04830, AT5G40316, AT2G34200, HOL1, AT4G18650, CPK30, ATI1, CRD1, AT1G33930, AT4G12617, WRKY39, AT2G40500, DAZ2, AT2G18310, WRKY54, AT2G06095, MYB29, TCP2, CYP76C6, AT4G22517, BLOS1, AT1G57590, AT1G16960, SRS5,
CYP96A4, AT3G23605, AT2G05294, AT5G53420, AT1G09794, AT5G54480, AT4G29700, AT3G23970, FLR1, AT5G16380, AT5G43535, AT4G11810, AT3G24870, SK8, AT2G27830, AT2G31490, AT2G41670, AT5G30495, FPF1, AT5G35560, CYP71B28, AT4G15545, AT5G44565, AT2G34186, NF-YA5,
AT1G22470, AT3G28660, AT3G56720, AT2G40120, ARI15, IQD31, UGT84A2, SNC4, AT1G28930, AT3G29000, AT4G38790, SDG2, AT1G71680, AT1G71370, AT1G18410, AT1G12800, GSTU25, AT2G04860, LCR35, PKP-BETA1, AT5G64880, HB21, SQE3, AT3G58690, NRPC1,
AT1G10350, AT1G20600, AT2G21340, AT5G46710, HA5, AT1G76940, PIRL9, AT4G28890, AT4G33180, AT4G21323, AT1G53100, QWRF2, CYP72A14, MAP65-9, DIM1A, PIP, AT2G46995, AT5G46230, BZIP9, ATK4, AT4G23110, AT3G60750, JAZ8, AT2G45720, AT5G28400,
DAA1, LQY1, ATGA2OX1, AT4G14815, AT1G77145, AT5G33406, AT1G72790, AGL6, AT1G06480, AT2G33960, PRA1.B3, ERA1, AT1G20750, AT5G06220, TFIIB, AT2G36220, SnRK1.3, ORP4C, AT2G24240, NAC046, AT1G52060, AT4G37380, AT5G53592, ELC-Like, AT1G52200,
YUC3, AT5G51500, AT3G51350, AT1G46554, SPR1, AT3G05600, AT5G28550, RPK1, ECA4, AT3G55890, AT4G20970, AT2G35155, LCR4, AT1G28100, RTV1, AT1G77600, HBP1, AT1G26590, AT4G13968, OBE2, AT5G20045, AT1G52490, AT2G37050, AT2G46630, MYB47,
AT2G15580, HPT1, AT1G49840, AGL20, AT4G21620, ATGA2OX3, AT2G22930, AT2G21180, AT4G12980, AT1G80450, NIT1, JKD, RAP2.9, NCED4, AT1G04650, AT5G42470, AT3G09020, CASP1, AT1G29110, AtPOT1b, SKP2B, BOP1, RTFL1, AAE12, ABCC15,
SNOR105, AT5G60930, RLP34, AT3G28310, AT1G76350, AT1G28060, UNE11, AT4G24050, RALFL10, MYB115, AT5G48710, AT2G30032, NHL1, AT5G12900, AT3G23270, ATMS1, AT1G10385, SCL14, AT3G05470, AT5G56570, PUM15, AT3G26880, CCT1, AT3G25280, AT1G61610,
AT4G37175, SPK1, AT5G64690, AT5G09620, AT5G37440, RPB5D, AT3G16060, TPR3, AT1G21400, AT1G05170, AT1G73066, ACA.l, FZR2, CYP94D2, AT4G10890, AT5G24880, AT5G65380, AT3G22430, PFA-DSP2, VFB1, TAP38, AT1G47280, AT1G27110, UAP56b, AT4G04190,
IP5PII, AT1G12760, AT1G62520, EIR1, AT4G28370, CP29, AT1G48820, CYP714A2, AT3G02290, TET4, M10, AT1G80570, RTFL14, AT1G17545, AT3G24332, GASA1, EXPA1, AT5G49390, MYB118, AT2G20780, AT2G20360, AT4G31650, HRD, MEE66, AT3G55930,
AT3G22260, AAP6, AT4G34280, CUC1, C/VIF2, PHT1;8, HVA22C, emb2734, AT3G25950, ALDH3H1, GAUT15, AT2G19410, CBL1, AT3G12915, AT1G08220, EDA11, RecQl3, AT3G30456, SAP7, UGT76D1, GLR2, ARI1, AT1G78476, AT1G26330, AT1G03370,
SYP111, AT4G11216, AT5G26262, AT3G51500, AT5G41060, AT1G28950, AT1G66500, AT2G40113, C/VIF1, AT3G28440, AT5G22050, LRL1, AT1G12080, AT5G41660, SS4, AT4G15930, MYB66, LSH4, AT4G00895, SIP1A, AT2G16505, AT5G51090, WNK5, AT1G49475, AT2G16490,
AT2G16881, RING1B, AT5G14680, AT1G52343, PGP10, AT1G63840, AT5G31412, AT4G00870, AT5G38380, AT2G24617, POR, APL2, AT1G53705, AT3G13240, WAT1, AT1G66300, AT5G60548, SNRNP-G, AILP1, CYP710A4, AT3G57540, IMS2, AT3G50180, RBP45B, AT2G21010,
AT4G25620, EIF3A, AT1G03350, AT3G03170, LCR39, CRC, ATCHX8, AT1G72090, CHR24, ADF2, AT2G16668, AT4G31040, TDR1, iqd2, AT5G04700, PBG1, MSBP1, AT2G34700, PC1, AT2G27770, AT5G27800, AT5G02610, AT1G50880, AT1G52315, AG,
AT3G01260, AT2G37520, AT5G54360, SPDS2, AT5G56480, AT5G52882, SBPASE, LUL3, AT1G50950, DA1, AT3G46630, AT3G16900, AT2G30930, HCD1, AT4G18850, AT1G05675, AT5G43230, AT3G02250, AT3G45500, AT2G15770, AT3G63230, HMGB6, GSO2, AT1G11770, LCR45,
AT5G11230, AT4G15030, AT3G50130, EPF2, FLA5, AT4G32160, AT5G52330, TLP11, TS1, AT1G75770, AT2G40110, ZIP12, AT5G09580, AT1G27020, AT5G23460, AT1G26420, OPT9, AT1G45165, MIF2, CYP709B1, AT1G17540, UBC20, MTO3, AGL26, MAPKKK19,
AT5G18900, AT1G63105, CYP79C1, AT1G36940, AT5G48470, AT2G27229, AT3G46610, BAM6, PYL2, AT1G68700, AT1G23052, ACBP2, INT4, ARAC5, MES10, BGLU10, Hsp70-2, TOP1ALPHA, AT3G01230, AT2G25735, ENODL3, AT1G70782, AT1G35420, AT2G44660, AT5G63340,
DML3, AT2G48075, AT5G10990, AT1G78260, ACL, AT1G11915, AMT1;3, GRP16, AT3G13433, AT1G17345, BGAL10, A/N-InvC, AT5G05657, AT3G43550, AT4G22170, AT2G40460, EXPA6, AT5G46640, AT2G34170, AT1G71910, AT5G20030, NRT1.5, AT5G44840, AT4G30660, AT1G20795,
HSFB3, TIL, AT5G04730, AT3G09470, AT1G57906, PCL1, AT1G55525, AT2G32210, TLP1, NST1, HMGB3, AT4G35655, AT3G25030, AT3G59210, CM1, AT1G11670, AT1G44920, XPL1, AT1G77746, NRPA2, RABA1e, AT1G30740, AT3G46390, SIRANBP, PDIL5-2,
AT5G17460, TPK1, HSFC1, ABCI8, AT4G38052, UGE3, HXK3, NAP12, AT1G10720, GXM3, AT3G11591, PIE1, AT4G34220, AT3G57470, AT2G26240, AT3G08650, UGT71C4, AT5G28690, AT5G07030, ATHB13, AT5G39230, AT2G14510, AT5G15400, AT4G33480, AT2G11851,
AT3G42155, ATPI4K ALPHA, RR19, CRF4, AT4G17370, HAT22, AT5G51790, FPA, AT1G64590, AT1G10790, AT3G24760, AT1G67050, AT3G27415, AT2G22370, AT3G11505, AT1G22630, EX1, AT2G43440, AT1G12450, BR6OX2, AT5G25440, AT4G01670, SIGC, NYC1, AT5G16567,
IVD, FMO, AT4G39470, AT2G33190, GAE4, UBP1B, CCL, MMT, AT1G77660, VPS54, AT5G58530, AT1G67850, AT4G13010, CLL2, AT4G13060, AT2G27930, AT1G18420, AT1G58122, AT4G35510, AT4G26810, AT3G11825, UBP11, AT4G17810, AT3G05340, DPE2,
AT1G14430, AT4G19580, AT5G39900, eEF-1Bb1, CYP86C4, ATR, AT2G42920, AT5G50011, AT3G47910, AT1G22670, 3xHMG-box2, HB23, SEP4, MIR159b, AT3G04950, D27, NPC1, SPL8, AT1G20470, AT1G58590, NF-YA6, LYK3, AT1G28810, AT5G62300, RTFL11,
SIS3, AT2G44925, ABCA3, RCA, AT1G32860, WRKY68, AT3G57400, AT3G49350, AT5G01210, AT1G70810, LACS4, ASAT1, AT4G08410, AT3G13590, RER1B, AT1G44674, MSRB3, AT4G17780, MEE22, MLO9, AT3G21470, AT3G21450, RBP1, AT5G54760, AT4G30650,
AT2G34140, AT2G19060, AT1G66235, PUM23, LIL3:2, MBD10, RL6, AT5G19810, GSTF9, AT3G27350, AT3G18700, LCR6, MIR858a, WRKY24, AT1G61840, AT2G13720, CAX1, AT2G28040, TCP5, ATMPK8, AT2G45850, CF9, AT3G49610, ZAT7, AT3G45243,
AT5G22960, GSL11, AT4G24530, IGMT4, RALFL4, MYB28, AT2G34990, ABS2, AT3G45245, AT1G20590, AT3G49560, CYN, BST1, PID2, STOP1, AT1G20065, AT3G43431, NAC019, IPP1, AT3G26100, BAG6, AVA-P4, DSS1(I), AT5G55650, AT5G03490,
CFIM-25, GRF7, AT5G44585, AT2G24810, AT4G01330, AT1G53200, AT3G17080, AT5G62110, AT4G14350, AT4G22740, PAP7, AT1G52680, PHT4;2, AT3G09550, AT3G06480, AT3G45910, AT2G03930, AT1G13670, ACT1, FAD6, AT4G09840, AT1G04280, ABCC10, PLL1, AT3G25120,
AT4G10815, MIA40, AT2G16385, BLH4, AT2G32315, GH9B5, MIR414, CYP724A1, AT4G33820, AT5G49860, UGT75B2, AT3G25400, AT4G38890, DND1, AT1G05250, AT5G25400, AT2G11891, SUP, AT3G28880, AT2G21580, CARB, GPDHC1, AT1G42960, AT1G12590, AT3G52748,
AT1G77880, AP2, AT5G25000, AT5G15725, KPHMT1, AT3G17998, AT1G30250, AT5G55430, ATG8B, AT5G54215, PUB8, FLA10, MNP, AT3G27870, AT4G25070, CYP79B3, SDH2-1, AT5G14495, AT1G06210, CPK13, MGT5, AT1G66820, MIR773a, THA1, AT2G17710,
APA1, AT1G66620, AT5G64420, AT5G63490, MTO1, UGT71B6, AT4G21903, LCV2, AT5G50930, AT2G01610, c-NAD-MDH1, emb1211, KCS19, AT3G58940, YSL7, UMAMIT40, SRT1, AT4G38050, AT1G69400, AT2G41930, PRMT7, HHP2, AT3G08620, AT1G19320, AT4G10130,
AT3G23540, SCPL49, AT2G39790, AT3G45248, AT3G03140, AT4G01455, SOS3, AGC2-1, CP12-1, SNRK2.2, AT5G49435, AT1G12660, AT3G45830, NUFIP, AT5G44470, CYP716A1, AT1G34041, LSP1, RALFL32, AT3G45740, PIL5, RPA70D, AT3G46400, TBL20, GLP4,
AT5G40100, NCED6, AT3G07030, AT2G32060, AT4G16680, AT5G46950, EDA36, AT5G49525, AT5G09270, BGAL11, AT4G10320, NF-YC3, PDK, AT5G51570, AT5G51180, AT3G05193, AT5G64590, AT4G25610, AT3G57120, FTSH6, AT2G10930, AT1G51355, AT1G46840, AT3G04330, AT1G01500,
MIR167d, HCF101, AT2G03310, AT5G49900, AT1G75160, AT3G20362, COBL10, AT5G56060, MGD1, AT1G55535, RANBP1, CYP72A10, AT1G76670, AT4G34950, AT2G32200, UBC8, AT4G29950, LAC14, AT1G20490, AT2G23067, LYM2, AT3G22920, AT1G08530, AT5G04750, AT4G08530,
ACR5, AT4G04601, AT1G52360, GPX2, AT4G32340, AT2G21920, PGSIP5, AT4G18975, AT3G10585, AT3G25090, AT1G50410, AT2G30220, NAC069, AT2G21195, CHR34, AT4G01150, AT3G13120, AT4G23680, AT5G02680, AT1G31240, AT1G03640, KINESIN-12B, AT5G57410, HTR12, AT5G49448,
FAP1, AT5G65274, AT3G30840, AT2G33550, OFP7, AT1G34360, AT4G29240, MAKR4, AT1G31440, RECQL2, DER2.2, PAP3, CAK4, AT1G68500, AT5G11080, G3Pp5, AT5G50060, AT3G56880, AT5G66535, ATG3, AT1G68260, AT2G16020, AT5G51590, AT1G31772, TAT3,
AT4G16750, AT2G40980, AT3G27680, emb2170, MIR781a, ABCB28, HEMA1, AT5G53540, NPSN13, AT2G46120, PP2-B11, AT5G53150, CYSD1, ACX1, NF-YB4, STP6, AT5G42203, BUB3.2, cdc2cAt, AT1G32420, AT3G20640, AT3G22750, AT5G24200, HAI2, AT3G58560,
MYB2, ETFALPHA, GLN1;4, PTM, AT2G21850, AT1G65870, AT1G34042, AT4G31470, AT5G32613, AT5G46930, AT5G42170, PS2, AT3G45673, AT4G17998, AT1G62480, AT5G15110, AT5G63190, AT5G27238, AT4G10620, AT2G26440, ST4A, AT1G74780, AT4G01090, FRO5, AT2G38900,
AT3G48440, AT1G64920, RHD3, AT1G68430, AT5G54970, MIR172c, AT4G11930, AT1G55230, GH9B17, Lhca5, AT2G44175, AT2G29260, FAR6, AT3G14320, EXPA10, AT1G27260, TRP1, ATL9, AT3G66654, SUVH9, OFP15, AT1G61660, GSH1, ACD5, AT1G23750,
AT3G43950, RBL12, AT5G39990, PDIL1-4, AT3G19330, AT3G02610, AT3G56390, BGLU40, DUF 10, AT2G04870, AT2G47880, AT1G28135, BOA, AT2G22730, AT3G61571, HISN5B, AT3G04550, AT3G13140, ASHH1, IAA6, WIP2, MCT1, AT4G17765, OFP16, AT1G04960,
AT2G17787, AT4G20830, AT3G07080, AT4G22190, AT5G13230, IKU1, AT3G07510, MIR839, SETH6, PLA2-DELTA, AT3G58676, AT1G49360, AT5G25030, AT5G03920, AT5G49130, AT1G20790, AT4G37830, AT5G44690, GSH2, CSLG2, AT1G75150, ANNAT2, AT3G17225, AT1G06930, PLT2,
AT1G20250, OTP82, FLA8, AT4G14740, AT1G33340, AT5G35120, AT4G22290, NADP-ME2, AT4G08270, CYP81F2, AT5G10080, HSL1, AT1G02760, AT1G05330, PSK4, LEC2, AT3G62560, ZFP3, CBSX6, AT3G21810, AT5G40720, AT2G20740, PTR3, PEP, PCS2,
AT4G36550, AT4G04960, AT5G54990, AT5G41800, AT4G40040, BBX8, AT1G21660, CKB3, AT5G50330, ADT1, PARC6, AT5G23640, AT1G61960, AT5G65925, AT4G18501, OCT3, AT1G60010, AT5G25360, AT1G63530, LCBK1, AFH14, AT3G27328, WRKY9, AT3G51620, AT1G47300,
AT4G10290, AT2G14060, AT5G35605, AT4G03292, SHM6, PBP1, AT1G48980, AT4G21366, AT4G35270, EIL2, AT3G04600, NPC5, AT2G37110, AT1G21150, AT3G27470, LBD27, AT3G51632, NUC, HSPRO2, AT1G74490, AT4G23030, AT5G47300, AT3G08610, AT5G45580, VTC2,
AT3G43670, AT3G53740, AT3G01870, VLN4, DRP3B, PIF7, AT2G25330, EIF3B-2, AT5G43710, AOS, RanBPM, AT5G02580, RAP2.2, MIR833a, BBX29, AT5G39110, AT1G28140, HB53, AT5G66150, EIF4B2, AT5G18540, TO1, QUL2, AT1G16830, COR413-PM2,
AT3G16510, AT1G24110, CSY5, AT4G02910, AT4G17610, AT3G17920, MIR823, AT3G07550, AT1G53345, AT3G21690, SHR, PEN3, AT1G76640, AT3G04820, BGAL9, LCR5, GPX8, CAT8, AT2G41415, AT5G46060, UBP19, OASC, LPPepsilon2, AT5G01215, PROPEP3,
AT5G61470, PP2-A4, AT4G19800, APP1, AT4G31270, AT3G50150, CBL2, AT4G30370, PRR3, AT5G24355, AT2G37950, AT5G49750, AT5G56430, AT3G24615, LPR2, VND1, RR16, AT5G23240, AT1G37162, AT1G16940, AT2G05350, AT5G44220, AT1G21920, MBF1A, AT5G24610,
AT2G19440, AT2G33160, PPC1, AT5G10070, 5-FCL, ABCF5, AT2G30660, AT1G22700, AT4G37030, AT1G17960, AT1G70860, AFB3, AT2G16620, CHX17, AT4G14780, 4CL8, AT2G01023, DAL1, CYCT1;3, AT2G04850, MPK14, CRK16, ENODL19, AT5G14390, AT5G61920,
AT1G15970, AT2G40760, BCAT-2, AT1G23510, LAC5, AT2G18830, RGP1, TET9, AT3G56810, AT3G14172, AT1G30350, AT2G41910, AT1G48220, SCAMP4, emb1187, PP2-B1, AT5G04347, AT1G50790, AT3G03272, AT4G13030, RNEE/G, AT3G01313, E12A11, DD46, NPQ1,
AT3G55650, PR5, AT1G74620, AT1G70950, AT1G20823, AT5G28615, CDKD1;3, PSRP3/1, AT5G35110, UNE12, MIR165a, AT2G28690, AT5G07980, AT5G49760, AT5G12323, DGD1, AT5G16470, TRZ1, TGA10, PRR5, AT5G62910, CYP96A8, AT5G38690, AT3G47510, AT4G39970,
AT3G01940, AT2G20330, AT5G46871, SOG1, RGF8, AT4G33830, AT5G45320, MLS, MAPKKK18, AT3G62870, DI21, AT5G56410, SBT1.3, XBAT34, AT5G59450, AT3G26742, AT3G06620, AT5G53910, JAG, AT1G35550, AT2G45020, ALDH3F1, CTEXP, AT5G53590, LCR76,
AT4G28140, LOL1, PSK3, FBA6, CCD8, AT4G17505, LECRKA4.3, AT5G51730, AT1G16515, AT5G07572, GCT, AT5G57500, AT3G62499, AT5G59100, AT5G51950, AT3G54210, OZF1, AT5G55505, AT5G05180, AT1G61080, AT3G28570, AT3G55540, AT5G42235, MLP165, AT1G57780,
AT5G61120, AT2G24700, AT5G57567, MTK, BSK10, AT1G06990, AT3G10300, AT2G37220, AT5G27860, RABG3E, AT3G13310, AT4G19770, AT4G39780, AT3G07310, BT4, CRK18, AT5G46260, AT3G48208, ADF9, AT1G20870, PKR2, AT5G20170, AT2G17442, AT1G68552, FAR1,
RVE1, AT3G51090, AT5G47090, AT2G32020, SYNC1, AT2G16050, AT5G01290, AT5G62460, AT1G05562, AT1G52370, AT5G58410, AT5G10460, AT5G45460, AT5G27790, AT2G43700, NACA2, AT5G57040, AT5G41630, AT3G01316, PEX11C, MYB114, AT1G48080, AT4G37480, AT3G14452, AT3G14200,
CAB1, AT1G53460, GSTU19, ARR3, UMAMIT25, AT1G64610, iPGAM1, AT1G13720, DL1E, PUM25, AT1G28940, AT1G23037, AT3G23620, AT4G03150, AT5G23370, AT2G05635, NUP1, AT4G19500, AMI1, AT2G01300, AT3G60710, AT1G33900, AT4G26400, AT2G20465, PD1,
FRS2, TKPR2, RLP39, AT3G04200, EXT4, RIC4, CAT6, SHN2, GA3OX3, AT3G04540, NAPRT1, AT3G06410, AT1G66910, PDLP1, AT3G22053, AT5G28300, AT5G61610, APRR2, AT3G58380, AT4G22990, AT2G31005, AT1G14890, AT3G21330, AT2G03110, AT3G24790,
AT5G18990, FKF1, BCA3, AT4G12930, AT3G04020, AT3G07025, CPSF160, MIOX2, AT4G15755, CYP71B7, AT5G42232, NRPB7, ZIM, CuAO1, AT3G62060, AT5G54540, AT1G51090, AT5G39920, AT1G79720, AT5G43440, AT5G48465, CYCA1;2, AT4G25890, AT5G44065, AT4G19380,
NAP1;3, AT2G23900, ETR2, AT1G19530, AT5G46010, PMT5, AT5G53940, KIN2, AT1G78250, AT3G19320, AT1G68940, EXPB4, RHA2B, SCPL45, AT5G46460, AT2G42480, AT3G63220, LBD7, AT2G21120, AT2G28720, AT3G16940, AT4G16146, AT1G55760, GDPD5, AT3G17090,
AT4G13040, AT2G29995, AT2G03430, AT5G35995, AT5G52940, AZG1, AT4G11750, PDF2, WAK5, AT3G60070, AT5G16920, REF6, AT2G29430, NIH, ARCK1, AT3G24690, ABCG13, AT2G01818, AT5G13920, AT4G12290, GATA29, PDE338, FZR3, sks16, AT4G08028,
AT4G27720, AT1G14450, MYC4, PDC3, AT4G16630, AT5G47000, RAP74, AT2G23230, AT3G61160, AT4G21895, AT3G04440, AT4G32765, AT5G54410, HSD5, AT3G28270, CPK22, AT5G24450, AT4G03620, LCR59, PERK12, AT1G21395, AT5G42420, AT1G32650, NUA, AT1G80400,
AT5G47330, AT5G63200, CRK10, AT5G60142, CIPK17, LCR27, AT2G15260, AT5G07140, SYD, LOG2, AT5G22780, KT1, TRE1, BAK1, AT5G04045, AGF1, TET12, AT2G34820, AT2G22960, AT2G14460, EMB2785, AT2G15740, HOL2, AT1G25370, AT1G65090,
AT5G04420, KOR2, AT1G20120, GGT4, AT3G47550, AT3G23170, AT4G33920, AT2G25450, AT4G12500, AT1G60820, ERD15, CYP706A6, AT2G29060, AT4G39760, TPS21, AT5G15030, UGT84B1, CYP707A2, AT4G37180, PCR2, PSS1, WVD2, AT5G22600, AT2G13463, ckl8,
AT1G34220, AT2G05540, AT3G08880, ERF2, AOAT2, AT3G52030, AT2G31140, AT2G24670, MTM1, AtSPO22, ABCG11, SHV2, Cand1, PRK5, AT4G39361, AT2G20070, AT1G19620, AT1G62935, AT4G13230, AT1G52342, AT5G25790, BLH6, UKL3, AT5G64401, ALPHA-VPE,
MES7, AT4G33730, MYB43, NST-K1, AT5G26220, AT2G43480, AT1G13310, AT4G14020, ICR1, AT2G33760, AT5G42825, PRXR1, NIT3, CIPK7, CCR1, AT3G22100, TET5, MKK9, D6PK, AT1G10530, GulLO2, KAS III, AT3G58060, AT5G63240, TET3,
AT3G47210, AT3G52710, ATS1, bZIP1, AT1G19115, CCD7, RLP16, ERD4, AT1G55207, PUX1, AT3G50090, RAV2, AT3G19515, AT1G02540, AT4G31760, ATPMEPCRC, LHB1B1, AT1G17940, PIN8, NSL1, AT2G36695, EXPB1, UVI4-LIKE, AT3G45770, AT2G16030,
AT3G49630, NAC090, MEE57, AT1G26450, AT3G57160, SKdZeta, AT1G62220, AT2G01630, SAB, FLS1, CP31B, UBQ13, LACS1, AT3G05932, AT5G24155, SDR2, MPC, AT1G02420, AT3G11960, EMB2775, AT1G31510, AT3G22230, LDL1, UGP3, AT3G20610,
AT5G63220, PHYA, ABI1, AT4G33625, ELP1, AT5G50170, AT2G40480, AT2G29340, AT1G19390, MYB74, AT5G62350, GSTU1, AT1G16850, AGO10, AT4G17520, LCR40, AT4G15630, AT1G53060, AT4G15060, TRM9, AT1G25988, EXO70E1, AT5G11325, AT5G28560, AT3G07760,
PLC1, AT1G72140, SCRL27, MYB6, AT3G19470, AT1G48970, AT4G23040, AT5G12300, NAC071, AT3G15930, AT4G27700, AT5G49152, AT2G46170, AT1G11160, LOX5, AT1G01490, BPC2, AT2G04034, AT2G15860, MIR169i, LOG3, RR13, AT4G15075, AT5G61970, AGL42,
AT2G36920, AT5G14970, AT1G67470, LCR8, AT1G77890, AT2G02440, ADS2, AT1G36060, CHR11, AT1G13609, AT3G22810, PEPKR2, AT2G20030, bZIP4, GP ALPHA 1, PMR6, SHOT1, AT2G31218, AT4G15690, AT5G22520, PCS1, AT5G60760, AT4G20320, CKB1, GBF1,
AT1G64420, RAD23C, RALFL12, AT5G42410, AT4G32080, BRL3, STP14, AT5G05140, AT3G54040, AT5G10750, AT1G22890, AT1G70030, GI, AT4G24975, RBP47B, AT4G39630, AT1G47680, AT2G36780, AT3G30778, AT5G23380, AT3G21940, AT4G25170, AT4G24340, AT5G22150, WRKY23,
AT3G13062, AT5G43755, AT4G22470, AT1G12805, AT1G09220, AT1G22270, AT1G22250, AT1G13448, AT5G41400, AT1G05540, AT1G75560, AT2G34890, AT1G02320, CHX18, AT5G38910, AT4G34550, AT5G49015, AT1G35510, emb1138, AT5G08450, AT2G02400, CHX4, ERF1-3, SKS1, HA7,
AT5G41992, LSM1A, AT1G55210, AT1G70630, sks18, AT5G40180, AT3G52800, ROT3, NAC003, AT4G26390, DDB1B, AT4G19190, AT5G41490, AT5G41250, GS1, CRA1, COX10, GulLO1, MIF3, PGL2, MAP1C, AT2G33410, 4CL5, AT5G41290, AT3G08570,
SCPL51, AT2G20597, AT4G10430, AT1G12030, AT5G27280, ZIP7, ATI2, CLC-F, AT2G24735, AT2G12935, AT2G16594, AT2G18810, AGL80, AT2G33850, ADSS, AT4G19980, AT4G11770, ABI2, AT4G24200, AT3G20340, PDR2, AT3G52730, AT5G11310, AT1G77500, AT1G21420,
AT1G80850, CDL1, AT3G46910, AT5G57655, AT5G08010, YUC8, AT3G44240, ATHM2, AT1G79529, AT5G08630, PME31, AT2G12405, TT4, CYCD3;3, LBD20, AT1G59740, AT1G03050, AT2G44140, AT2G42240, ACT2, AT1G09195, AT5G27495, RCI3, AT5G20110, AT1G22790,
HMT3, BEE2, SCPL13, AT1G58060, AT5G47430, PPa4, TIC, AT5G13830, AT5G12010, WR3, AT3G48185, AT4G14200, AT1G18160, AT1G79150, FAR8, BAM4, TLP9, PUM7, AT1G31850, AT4G01240, AT5G49690, AT5G50115, AT2G38544, VPS2.1, HMA1,
SUC1, LECRKA4.2, AT1G43145, AT1G67660, UGT85A7, AT3G08780, AT5G44090, AT1G64430, MAN1, ZCF125, AT5G41940, CYCJ18, AT1G66720, AT1G51250, AT5G20120, ABCI14, AT1G63010, VPS15, ASL5, AT2G39400, AT4G17270, AT5G47310, AT5G17470, AT5G49430, AT3G47800,
PHB7, AT1G73350, AT5G17000, AT3G09540, AT3G12930, MAM1, AGY1, AT5G03668, AT1G76955, AT2G26370, AT5G40600, TBL16, AT5G61590, AT3G05425, PUM12, AT4G10190, AT3G43520, GLR2.7, CPL1, AT2G47360, AT1G49560, AT5G04080, AT3G24508, AT1G66210, VIP3,
AT2G46150, AT4G10220, AT4G21660, TPS4, AT5G41401, AT5G14480, AT1G53710, BNQ2, SUVH2, AT1G73940, AT1G79520, AT3G01015, MBD13, AT5G35540, AT4G38760, NAC025, SEC1A, AT2G46420, AT5G06330, AT4G10140, AT3G16580, LSM1B, SHN3, AT5G40155, AT3G28020,
ARL1, AT2G10440, LHCB2.3, SCRL5, UBP26, AT5G05820, AT5G51490, AT4G28420, AHP2, AT2G35260, AT1G68600, AT3G11180, AT3G12640, AT2G29880, AT4G16880, AT5G60390, AAP8, AT3G10040, AT3G42850, AT1G01640, AT3G49340, AT1G77525, SYP23, AT5G04250, GTB1,
AT3G43430, UMAMIT21, AT5G48900, AT3G18720, FKD1, EARLI1, NF-YA7, AT5G43403, AT5G65480, CYP71B14, AT1G04830, AT1G17665, AT5G35753, ALC, GlcNAc1pUT1, AT5G14730, MPL1, GSTF12, BBX26, UBC4, AT3G28550, AT4G04775, AT2G22080, CBF2, UBC37,
CYP710A3, PRS3, AT1G56030, AT3G56250, LCR28, AT5G21080, GH9B18, AT1G75800, GSTT3, AT1G70420, AT5G38440, STP9, AT2G42835, AT5G51310, OCP3, SR1, AT3G47010, AT4G31680, AT3G24640, AT3G58630, RBX1, AT5G15680, GPP1, PYL10, AT1G07705,
RTFL2, AT5G35526, LCR20, AT1G54890, ATB BETA, AT1G32020, PUP18, RDUF1, AT1G62450, AT4G11190, BSK8, AIR9, AT1G53010, RIP4, NRT2.2, AT3G02490, TPS1, NAC095, MRB1, AT4G14305, AT1G54445, AT5G40150, AT4G26370, HTA11, AT4G14160,
PHYC, AT1G62290, CDC20.3, DHS1, AT3G16560, AT3G19940, PTF1, ABCB6, AT2G28810, AT4G36470, MEK1, AT3G05936, TBL41, AT1G31370, AT1G76210, AT2G44250, AT5G02340, AT1G75370, AT1G76110, PAP12, UNE2, AT2G38380, AT4G15610, AT4G29420, AT3G13670,
AT4G15061, AT3G46666, AT1G15330, AGL48, AT5G06260, PUP3, BIN4, AT5G44950, AT1G68730, AT4G11430, AT4G32000, AT4G33945, AT5G16860, PAB5, MKP2, MC6, SFP1, BSK1, TINY2, PPR40, AT3G44171, AT3G13630, AT5G15050, PIN1, MEKK3,
FHY1, C4H, NCED3, AT3G07830, WRI1, AT3G07950, LCR19, EXL5, AT5G63500, LOG4, AT3G12977, AR781, APS1, AT4G12370, UMAMIT30, AT2G10014, SC3, AT1G47830, AT5G10690, MIR166g, AT3G10116, MLP43, HB6, ATCRT1, ILL1,
SLD1, SULTR2;1, AT2G20400, PDIL5-3, EXPA25, NADP-ME3, PTB2, ATUBC2-1, AT2G42990, AT2G21690, AT3G03590, OZS1, HCF107, AT5G08510, AT5G35510, AT1G03070, AT2G42388, IBR10, AT5G52130, ICK3, AT4G08874, AT5G39250, RABA6b, AT1G53163, AT1G07680,
AT1G77330, NLA, AT4G00238, MFP2, AT2G27385, AT3G57850, TBL3, AT2G13510, AT2G46600, AT1G66330, CMPG2, AT5G12970, LCR17, AT1G08760, UMAMIT43-psi, PAD4, AT3G59110, AT5G10020, AT5G53610, RHA1A, AT5G26670, AT5G64450, AT5G47550, ARO4, AT4G16008

Regulon: AT3G10113 binding targets
Family: MYBrelated
Product: Homeodomain-like superfamily protein
GEO sample: GSM1925493
